Organism: Homo sapiens
Source: MSigDB 2026.2.Hs, GO biological process

Members (28):
ABL1, ADCY1, ADCY2, ADCY3, ADCY4, ADCY5, ADCY6, ADCY7, ADCY8, ADCY9, AKT1, CAPN2, GNAS, MIR92A1, MTOR, PDPK1, PKN2, PPP2CA, PRKACA, PRKACB, PRKACG, PRKAR1A, PRKAR1B, PRKAR2A, PRKAR2B,
PTK2, PTPN1, SOCS5

Gene set: GOBP_VASCULAR_ENDOTHELIAL_CELL_RESPONSE_TO_FLUID_SHEAR_STRESS
vascular endothelial cell response to fluid shear stress
Exact source: GO:0097699
